lymphocyte aggregation (GO:0071593)
Mus musculus, miEAA, GO Annotations indirect mature

microRNAs (32):
mmu-let-7b-5p mmu-miR-10a-5p mmu-miR-10b-5p mmu-miR-1195 mmu-miR-1199-5p mmu-miR-124-3p mmu-miR-151-5p mmu-miR-25-3p mmu-miR-290a-5p mmu-miR-292a-5p mmu-miR-298-5p mmu-miR-3089-5p mmu-miR-32-5p mmu-miR-324-3p mmu-miR-339-5p mmu-miR-34b-5p mmu-miR-363-3p mmu-miR-367-3p mmu-miR-450b-5p mmu-miR-466d-5p mmu-miR-466i-5p mmu-miR-466k mmu-miR-466l-5p mmu-miR-5135 mmu-miR-665-3p
mmu-miR-669h-5p mmu-miR-682 mmu-miR-706 mmu-miR-709 mmu-miR-804 mmu-miR-92a-3p mmu-miR-92b-3p
